Organism: Homo sapiens
Source: Harmonizome dataset HMDB Metabolites of Enzymes
Set type: metabolite
Association: protein-metabolite associations by manual literature curation
Measurement: association by literature curation

Genes (34):
- PNLIPRP2 (pancreatic lipase related protein 2 (gene/pseudogene))
- LIPA (lipase A, lysosomal acid type)
- CPT2 (carnitine palmitoyltransferase 2)
- CPT1B (carnitine palmitoyltransferase 1B)
- DGAT1 (diacylglycerol O-acyltransferase 1)
- MOGAT3 (monoacylglycerol O-acyltransferase 3)
- MGLL (monoglyceride lipase)
- LPL (lipoprotein lipase)
- LIPE (lipase E, hormone sensitive type)
- APOB (apolipoprotein B)
- LIPG (lipase G, endothelial type)
- APOC3 (apolipoprotein C3)
- DGAT2 (diacylglycerol O-acyltransferase 2)
- LIPC (lipase C, hepatic type)
- PNLIP (pancreatic lipase)
- APOA4 (apolipoprotein A4)
- PNLIPRP1 (pancreatic lipase related protein 1)
- P4HB (prolyl 4-hydroxylase subunit beta)
- APOE (apolipoprotein E)
- PNPLA3 (patatin like domain 3, 1-acylglycerol-3-phosphate O-acyltransferase)
- CES1 (carboxylesterase 1)
- CD36 (CD36 molecule (CD36 blood group))
- SLC27A1 (solute carrier family 27 member 1)
- CPT1A (carnitine palmitoyltransferase 1A)
- MTTP (microsomal triglyceride transfer protein)
- CETP (cholesteryl ester transfer protein)
- PNPLA4 (patatin like domain 4, phospholipase and triacylglycerol lipase)
- APOA5 (apolipoprotein A5)
- MOGAT2 (monoacylglycerol O-acyltransferase 2)
- LIPF (lipase F, gastric type)
- PLB1 (phospholipase B1)
- MOGAT1 (monoacylglycerol O-acyltransferase 1)
- CEL (carboxyl ester lipase)
- APOA1 (apolipoprotein A1)

Gene list: TG(18:1(11Z)/22:2(13Z,16Z)/22:5(4Z,7Z,10Z,13Z,16Z))
Link: http://www.hmdb.ca/metabolites/HMDB49505
